GeneRIF Biological Term Annotations
Organism: Homo sapiens
Source: Harmonizome
Statements describing functions of genes distilled from biomedical publications

sgp130: IL15, IL18, IL6, IL6R, IL6ST, GNE
leu32: SERPING1, SPINK5
p16rb1cyclin: CDKN2A, HRAS, RB1
nucleophosminalk: ALK, ATIC, NPM1, VASP
fnip1: FLCN, FNIP1, FNIP2, MTOR, PRKAB1
  folliculin interacting protein 1.  (NCBI Entrez Gene Database, 96459)
pcp4: CAMK2D, PCP4
  Purkinje cell protein 4.  (NCBI Entrez Gene Database, 5121)
u73122: LACRT, PLCB3
tcrcd28induced: LAT, NFKB1
bernardsoulier: GP1BA, GP1BB, GP5, GP9, MYH9
rs11209026: IL12B, IL23R
pcan1: NKX3-1, PCAT4
altitudedependent: CXCL8, VEGFD, VEGFA, VEGFC
brca153bp1depleted: BRCA1, RAD51, RNF8, TP53BP1
hivvprinduced: GSN, VDAC1
gammapkc: GRM5, PRKCD, PRKCG
cfabp: FABP5, PPARG
c3f: C3, TGFB1
travel: MAPT, RHCE, RHD, SFTPA1
acidphospholipase: EGFR, LIPH
tyr165cys: ERCC2, MUTYH, OGG1, XRCC1
hctf8: CHTF18, CHTF8, DSCC1
hsp90a: HSP90AA1, MYC
chemosensitized: BAX, DIABLO, MAP3K8, PMAIP1
nbkbik: BIK, SQSTM1
lkb1stradmo25: CAB39, EZR, STK11, STK26, STRADA
peptideladen: HLA-B, KIR3DL1
c1048ga: SUCLA2, SUCLG1
ksrpdependent: IL1A, IL6, KHSRP
smtnl2: MAPK8, SMTNL2
  smoothelin-like 2.  (NCBI Entrez Gene Database, 342527)
tmem138: TMEM138, TMEM216
